Organism: Homo sapiens
Source: ChEA3 tissue library, other lower GI
Content: genes co-expressed with the factor in samples of this tissue

Co-expressed genes (300):
RP11-824M15.3, AVP, GS1-594A7.5, RPS27AP1, RP1-182O16.1, UBE2NL, KB-1683C8.1, RPL5P13, SKA2P1, ENO1P3, RPL21P4, RPL3P11, KB-1582A10.1, RP11-333A23.2, ALG1L11P, RP11-214N15.5, RPL18AP7, RP11-175E9.2, RP11-748H22.1, EEF1A1P17, RP11-108M12.2, RP11-162A23.5, SYNPO2L, ACAN, CNN2P4,
VWA5B1, RP11-289I10.2, RP11-346C16.4, RPL7AP60, RP11-462L8.2, TEX29, PLK5, AC073072.7, RP11-350E12.5, CTA-215D11.4, PRR19, RPL5P22, AL137860.1, RRP1, RP11-20I20.1, EEF1DP4, KB-1027C11.4, AC009948.7, BORCS5, SLC16A11, CLDND2, RPSAP53, ECHDC3, RP11-807H22.5, ASGR1,
XXBAC-BPG181M17.5, DYTN, FIBCD1, BCAP31P1, FSCN1P1, FAM24B, BTBD6P1, CDKN2D, RP11-51L5.7, ZGLP1, DNAJC5B, RP11-51O6.1, CHCHD3P3, TNNI3K, RNF5P1, ZNF534, SHLD2P1, PCDHA7, AC007163.1, TM4SF19-DYNLT2B, CERS1, P2RX3, HERC2P7, RP11-507M3.1, HES5,
UBL4A, RP11-129B9.1, KRT8P22, GOLGA6L1, KRT8P48, RP3-437C15.1, RP11-1134I14.2, HNRNPLP2, OTUD4P1, RPL7P11, RP11-810P12.1, RP5-1047A19.6, MTND2P21, MIP, RPSAP11, RP11-571M6.15, RPL4P5, RP11-192C21.1, BHLHA15, RP11-428J1.2, NOC4L, B3GNT6, ASPHD2, EEF1B2P7, MTND2P8,
TBC1D3JP, RPUSD1, NIFKP4, PMM1, RP11-409C19.2, TRBV4-1, LAMTOR3P2, MTHFD2P1, GGT4P, CHRNA10, CTBP2P4, CTXN1, TSGA13, TYR, NOXO1, ROPN1, RP11-389O22.4, CCL22, KCNJ2, SDAD1P1, CTD-2161E19.1, PLA2G4C, PDCL, AC007136.1, AC007967.4,
AC010967.1, AL591704.9, CH507-254M2.6, CTC-360J11.6, CTD-3073N11.7, DYNLL1P7, FAM218BP, GU182357.5, H2AC2P, LCE3C, RP11-368M16.8, RP11-461O14.3, RP11-498M14.2, RP11-529A4.9, RP11-539E17.3, RP11-616M22.9, RP11-679I18.4, RP11-962G15.2, RP4-593A12.1, ELOCP11, ELOCP15, ELOCP16, ELOCP8, TSPY4, UBE2V1P4,
USP9YP22, USP9YP8, WI2-2221J1.1, ABC12-47043100G14.2, ABC8-43014700C16.1, ABC9-43961700F1.1, ABHD17AP7, AC004074.4, AC004866.1, AC004911.2, AC005042.1, AC005176.3, AC005626.3, AC006070.12, AC006133.3, AC006335.10, AC006335.6, AC006366.3, AC006499.9, AC006548.26, AC006989.2, AC007274.2, AC007274.5, AC007322.1, AC007322.3,
AC007322.5, AC007322.7, AC007742.3, AC007967.3, AC008173.1, AC008622.1, AC008641.1, AC008746.9, AC008984.5, AC009121.1, AC009161.1, LINC03052, AC009237.4, AC009237.6, AC009480.4, AC009491.1, AC009892.2, AC009945.4, AC009947.2, AC009947.5, AC009969.1, AC010086.5, AC010141.4, AC010141.6, AC010141.8,
AC010154.2, AC010468.3, AC010518.2, AC010518.3, AC011233.2, AC011380.1, AC012078.2, AC012363.1, AC013403.13, AC013442.1, AC015818.6, AC016734.1, AC017019.1, AC017080.1, AC018880.2, AC018892.8, AC018902.1, AC022210.1, AC023274.4, AC026449.1, AC027124.3, AC037482.2, AC053503.2, AC055866.1, AC063956.1,
AC063956.2, AC069157.1, AC069499.1, AC073130.2, AC073143.1, AC073987.2, AC074033.1, AC078974.2, AC079150.2, AC079907.1, AC083939.1, AC087499.8, AC087651.2, AC090955.5, AC091304.1, AC092578.1, AC097463.2, AC097499.2, AC098784.1, AC103563.3, AC103563.6, AC104581.1, AC105009.1, AC105443.2, AC106883.1,
AC107399.1, AC109638.1, AC112719.1, AC114755.2, AC114814.2, AC126407.1, AC127391.3, AC133104.2, AC136352.1, AC137675.1, AC139712.1, AC140725.8, ACTR3BP6, AE000659.41, AF196972.10, AF228730.5, AF254982.2, AF277315.19, AGPAT5P1, AKR1B1P4, AL031601.4, AL049872.1, AL050303.12, AL133475.1, AL135842.1,
AL138751.1, AL158839.1, AL162151.3, AL162426.1, AL356135.1, AP000350.8, AP000351.4, AP000457.2, AP001342.1, AP001888.1, AP006288.1, ARF4P3, ARL2BPP10, ART2BP, ATG4AP1, ATP6V0E1P4, B3GNTL1P2, B4GALNT2P1, BOD1P2, BPY2DP, BRK1P2, BTG4P1, BX682235.1, C2orf69P4, CA5AP1

Transcription factor: NRL (neural retina leucine zipper)
